Organism: Schizosaccharomyces pombe
Source: PomBase single-locus phenotype annotations

Genes whose perturbation gives this phenotype (1):
- myh1 (DNA adenine glycosylase Myh1): myh1delta (deletion, Enzyme assay data) PMID:11683277; myh1-D172N (amino_acid_mutation, Not assayed or wild type, Enzyme assay data) PMID:11683277

Phenotype: abolished purine-specific mismatch base pair DNA N-glycosylase activity
A molecular function phenotype in which purine-specific mismatch base pair DNA N-glycosylase activity is absent.
Identifier: FYPO:0004677
Synonyms: purine-specific mismatch base pair DNA N-glycosylase activity abolished
Parent terms: is a abolished catalytic activity; is a abnormal purine-specific mismatch base pair DNA N-glycosylase activity
